# acrosomal vesicle

Organism: Homo sapiens
Source: Harmonizome dataset GO Cellular Component Annotations 2015
Set type: cellular component

A structure in the head of a spermatozoon that contains acid hydrolases, and is concerned with the breakdown of the outer membrane of the ovum during fertilization. It lies just beneath the plasma membrane and is derived from the lysosome. (Gene Ontology, GO_0001669)

Genes (65):
ACRBP, ACRV1, ADAM15, AKAP3, ARC, ARSA, ATP6V0A2, ATP6V1E2, BMF, CALR, CAPN11, CAPZA3, CATSPER3, CATSPER4, CCT6A, CEP131, CLK3, CRCP, CTNNA1, CTSH, CXADR, DRD2, DYNLT4, FABP9, FNDC3A,
GLIPR1L1, GNAT3, HEXB, IQUB, ITGA1, ITGB1, KIT, KNL1, LOXL1, NCF2, NOTCH1, PATE4, POMT1, RAB3A, RACGAP1, SKIL, SLIRP, SPACA4, SPACA7, SPACA9, SPAG8, SPAG9, SPESP1, STK31, SV2B,
SYT8, TBC1D21, TBXA2R, TCP1, TEX22, TRIM36, TSKS, TSSK1B, TSSK2, TXNDC8, USP8, VEZT, ZP3, ZPBP, ZPBP2

Link: http://amigo.geneontology.org/amigo/term/GO:0001669
